Organism: Homo sapiens
Source: Probes & Drugs

Targets (5):
- ERBB2 (erb-b2 receptor tyrosine kinase 2): biochemical pActivity 5.31
- PSMD14 (proteasome 26S subunit, non-ATPase 14): biochemical pActivity 6.1
- F2 (coagulation factor II, thrombin): biochemical pActivity 4.34
- EGFR (epidermal growth factor receptor): biochemical pActivity 4.92
- L3MBTL1 (L3MBTL histone methyl-lysine binding protein 1): biochemical pActivity 4.9

Compound: Tyrphostin AG-528
